Organism: Arabidopsis thaliana
Source: Gene Ontology annotations
Aspect: molecular function
Evidence codes: IBA biological aspect of ancestor; IDA direct assay; IMP mutant phenotype

Genes annotated directly (4):
- INT4 (inositol transporter 4): enables, IBA
- INT1 (inositol transporter 1): enables, IDA PMID:18441213
- INT2 (inositol transporter 2): enables, IDA PMID:20230529; IMP PMID:20230529; IBA
- INT3 (nositol transporter 3): enables, IBA

GO term: myo-inositol:proton symporter activity
Enables the transfer of a solute or solutes from one side of a membrane to the other according to the reaction: myo-inositol(out) + H+(out) = myo-inositol(in) + H+(in).
Identifier: GO:0005366
Synonyms: myo-inositol:hydrogen symporter activity
Parent terms: is a myo-inositol transmembrane transporter activity; is a solute:proton symporter activity
